Organism: Candida albicans SC5314
Source: Gene Ontology annotations
Aspect: biological process
Evidence codes: IBA biological aspect of ancestor; IEA electronic annotation

Genes annotated directly (2):
- CAALFM_C300420WA (tRNase Z): involved in, IBA
- CAALFM_C400880WA (tRNA adenylyltransferase): acts upstream of or within, IEA

GO term: mitochondrial tRNA 3'-end processing
The process in which the 3' end of a pre-tRNA molecule is converted to that of a mature tRNA in the mitochondrion.
Identifier: GO:1990180
Synonyms: tRNA 3' processing in mitochondria; tRNA 3' processing in mitochondrion; tRNA 3'-end processing in mitochondria
Parent terms: is a mitochondrial RNA 3'-end processing; is a tRNA 3'-end processing; is a mitochondrial tRNA processing
